# ZNF836 (zinc finger protein 836)

Organism: Homo sapiens
Source: ChEA3 tissue library, innate immunity
Content: genes co-expressed with the factor in samples of this tissue

Co-expressed genes (300):
SDR16C6P, ZNF75D, TEKT3, FTLP6, ZNF813, FAM163A, HSFY1, DHFR2, SLC22A9, RP3-399J4.4, POU5F2, RP11-311P8.2, RPEL1, ZNF781, MCM9, EIF3LP2, TTC27, CELA2A, AC074338.4, RP11-190C22.1, UGT1A7, HSPA8P15, RP11-539G18.1, RPS4XP9, RP11-793H4.1,
AC002075.4, RP3-370M22.8, TRIM60P18, RPEP4, USP17L23, RP11-147L13.7, RP11-191A15.1, ZNF807P, MT1P3, RPL7AP2, CTD-2036J7.1, ACTG1P22, AC098831.4, RP11-645C24.6, DEFB135, USP17L7, RP11-60E8.3, RP11-98D18.7, H1-9P, AC002519.6, EVX2, CTD-3233P19.8, HMGB1P9, AC005776.1, RP11-67P15.1,
RP11-1212A22.7, CTD-3145H4.1, FBXL4, BRI3BPP1, OACYLP, RP11-420K14.6, SUSD5, NPM1P34, ELMOD3, PCDHGA7, RAD9B, KLHL31, RP11-111F5.2, NTN5, AKR1B10P2, SMARCAL1, SHISA8, RP11-391L3.5, RP11-763B22.7, USP26, SGCA, RP11-927P21.5, RP11-927P21.7, TRIM4, RP11-193H5.8,
IFNWP2, ZNF615, RP11-342M3.2, ZNF430, ITPRID1, PFN1P3, AC108938.5, JMJD7-PLA2G4B, IGHV3-53, LINC00674, TACR1, RPS11P5, ULK4P2, RPL23AP3, ZNF969P, CCDC73, BMS1P16, DAAM2, RPL9P7, RPL12P29, CSTF2, ABCB11, AKAP19, SPAAR, PLGLB2,
CLLU1, CHMP4C, RPL10P3, RPL23AP2, ASMT, FTOP1, ERMARD, PARGP1, CELA3B, TNPO1P1, ZNF649, KCNJ16, SLC4A9, ZNF93, P2RX5, MESP1, RP11-295B17.6, RP11-178C3.6, FBXO40, FRMPD3, TERB1, CCDC81, RPL21P39, SLC35C1, AC093642.5,
RP4-635E18.9, DENND6A, DMC1, ZRANB3, TMEM239, YWHAQP6, NR2C1, TMCO4, ZNF630, FGF22, HMCN2, RPL21P122, SELE, PNLIPP1, PLGLB1, MTND4P30, WDSUB1, RP11-730A19.5, ABHD12B, IMPG2, USP17L2, NUGGC, RP5-1000K24.2, GNMT, BANF1P2,
KATNB1, KCNK3, DUX4L37, EPB41, GOLGA6C, AC013474.4, RPL5P6, INSC, CYP8B1, C1orf210, KLC3, BECN1, ZNF587P1, RP11-848G14.2, CLDN10, SYK, GPR18, TMSB10P1, RP11-393I2.2, APOBEC3H, OTOG, GP2, TAS2R4, RPL7AP30, IL16,
ALAD, RP11-687F6.4, TYW2, ZFP37, ZNF578, CACNA2D3, AC009487.6, TSSK3, ZMYM6, ZNF468, C1QTNF7, RP11-1305N21.3, IGHV1-24, PDK2, RP11-15G8.1, CTSE, NPAP1P3, UGT2B7, RP11-219A15.1, DAPL1, ZNF543, AGBL1, DNAJC28, TMPRSS11BNL, B3GLCT,
CASP2, AC006386.1, AC012005.1, DYDC2, WNK4, CPB1, VWA7, TSHR, LSP1P1, RP1-102G20.4, AKR1B10, ANAPC7, RP11-690G19.4, TJP3, ST8SIA6, DUX4L32, OR2T34, AC009967.3, RP11-162A12.3, VPS39, AP1G2, ZNF2, KRT43P, PRPH2, RD3,
ADH6, IL1RAPL2, SLC25A26, CIR1P3, SCML4, UGT2B10, SLC5A9, TMEM40, SEPTIN7P4, IGLV1-62, OR52V1P, OR8G1, RPL30P13, RP11-597D13.7, COL20A1, RP11-320J16.1, DUX4L47, BP-21201H5.1, CTCFL, SLC2A7, LRRC34P2, ST7L, RBPJP7, OR4D1, GHRHR,
ZNF77, CTA-292E10.7, ZNF454, RP11-460N20.3, TEFM, CCDC171, RPL21P103, CNN2P9, BARX2, RBPJP5, AP4B1, RP11-402G3.6, NLRP11, RP11-529F4.1, RP3-418A9.3, AC005189.6, RP11-318G8.2, NPC1L1, ST6GAL1, MRLN, RP11-566K19.12, DPH6, PVRIG, RP11-177B4.1, FAR2P4,
RP11-56B16.2, ATP6V1E2, AC063976.7, LMNTD1, KRTAP3-1, KLK7, MDS2, MIA2, RP13-210D15.8, HMGB3P1, ZNF662, SYNE4, VTI1A, WSCD2, RBM46, ERI1, IQCF3, CCT6A3P, AC069154.4, NUAK2, SLC5A4, ODAD3, HERC2P4, KCTD6, CLMB
